Organism: Sus scrofa
Source: Gene Ontology annotations
Aspect: cellular component
Evidence codes: IBA biological aspect of ancestor; IEA electronic annotation; ISS sequence or structural similarity

Genes annotated directly (5):
- MARCKS (myristoylated alanine rich protein kinase C substrate): is active in, IBA | located in, IEA
- RFLNA (refilin A): is active in, IBA | located in, IEA
- DIAPH3 (diaphanous related formin 3): is active in, IEA
- MICALL2 (MICAL like 2): located in, IEA
- VIL1 (villin 1): located in, IEA; ISS

Genes annotated directly: is active in, IBA (4):
PLS3 PLS1 LCP1 RFLNB

Further genes annotated to more specific terms (48):
- SYNPO2 (synaptopodin 2)
- CNN2 (calponin 2)
- PDLIM3 (PDZ and LIM domain 3)
- AFAP1
- PDLIM4 (PDZ and LIM domain 4)
- SEPTIN7 (septin 7)
- PDLIM7 (PDZ and LIM domain 7)
- GAS2L2 (growth arrest specific 2 like 2)
- SHROOM4 (shroom family member 4)
- GAS2L1 (growth arrest specific 2 like 1)
- PDLIM1 (PDZ and LIM domain 1)
- SIPA1L3 (signal induced proliferation associated 1 like 3)
- TRIP6 (thyroid hormone receptor interactor 6)
- SEPTIN9 (septin 9)
- TLNRD1 (talin rod domain containing 1)
- PPP1R12C (protein phosphatase 1 regulatory subunit 12C)
- MST1R (macrophage stimulating 1 receptor)
- FBLIM1 (filamin binding LIM protein 1)
- FERMT2 (FERM domain containing kindlin 2)
- CORO1B (coronin 1B)
- ZYX (zyxin)
- SH2B2 (SH2B adaptor protein 2)
- LIMCH1 (LIM and calponin homology domains 1)
- TEK (TEK receptor tyrosine kinase)
- PPP1R12A (protein phosphatase 1 regulatory subunit 12A)
- DAAM1 (dishevelled associated activator of morphogenesis 1)
- A0A8W4FN58
- NEBL (nebulette)
- FAM3D (FAM3 metabolism regulating signaling molecule D)
- PALLD (palladin, cytoskeletal associated protein)
- MYLK (myosin light chain kinase)
- DCTN4 (dynactin subunit 4)
- ABLIM3 (actin binding LIM protein family member 3)
- LIMA1 (LIM domain and actin binding 1)
- ACTA1 (actin alpha 1, skeletal muscle)
- DST (dystonin)
- XIRP2 (xin actin binding repeat containing 2)
- EVL (Enah/Vasp-like)
- FHOD1 (formin homology 2 domain containing 1)
- LUZP1 (leucine zipper protein 1)
- PGM5 (phosphoglucomutase 5)
- MYH9 (myosin heavy chain 9)
- MYL9 (myosin light chain 9)
- PPP1R12B (protein phosphatase 1 regulatory subunit 12B)
- VANGL2 (VANGL planar cell polarity protein 2)
- ABLIM1 (actin binding LIM protein 1)
- PDLIM5 (PDZ and LIM domain 5)
- PDLIM2 (PDZ and LIM domain 2)

GO term: actin filament bundle
An assembly of actin filaments that are on the same axis but may be oriented with the same or opposite polarities and may be packed with different levels of tightness.
Identifier: GO:0032432
Parent terms: is a cellular anatomical structure; part of actin cytoskeleton
Child terms with annotated genes: contractile actin filament bundle (49)
